meiosis I
Drosophila melanogaster, FlyBase phenotype annotations (phenotypic class, or the anatomical structure affected)

Genes whose perturbation gives this phenotype (12):
- cnn (centrosomin): cnn<mfs1> PMID:9548723; cnn<mfs2> PMID:9548723
- ms(1)66 (ms(1)66): ms(1)66<1> PMID:407115
- mod(mdg4) (modifier of mdg4): mod(mdg4)<Z3-3298> PMID:16286005; mod(mdg4)<Z3-5578> PMID:16286005
- asl (asterless): asl<1>
- betaTub85D (beta-Tubulin at 85D): βTub85D<D> PMID:6773669
- ms(1)RD15 (male sterile (1) RD15): ms(1)RD15<1> PMID:407115
- mei-G17 (meiotic G17): mei-G17<1> PMID:4376098
- ms(1)RD7 (male sterile (1) RD7): ms(1)RD7<1> (male) PMID:413701
- SA2 (Stromalin 2): SA2<Z3-2138> PMID:16286005; SA2<Z3-0317> PMID:16286005
- tef (teflon): tef<Z1869> PMID:11139508; tef<Z4169> PMID:11139508; tef<Z5549> PMID:11139508; 1 more
- mei-217 (meiotic 217): mei-217<r1> (female) PMID:10747066; mei-217<g10> (female) PMID:10747066
- CycB3 (Cyclin B3): CycB3<3> PMID:9851980; CycB3<2> PMID:9851980
